decreased susceptibility to infection
Mus musculus (genes given as human orthologs), Harmonizome dataset MPO Gene-Phenotype Associations

reduced likelihood that an organism will develop ill effects from a pathogenic invasion or from components of or toxins produced by pathogens (Mammalian Phenotype Ontology, MP_0002409)

Link: http://www.informatics.jax.org/searches/Phat.cgi?id=MP:0002409
Set type: phenotype
Association: gene-phenotype associations from phenotyping studies of knockout mice
Measurement: association by various assays depending on phenotype

Genes (159):
TNF, PTPN6, EIF2B2, CD200R1, IL27RA, MIF, REL, IL15, IFNGR1, CTSG, CHIT1, SH2D1A, CCR6, IL13RA1, ENTPD7, TLR4, ELANE, MMP9, CD14, MST1R, CXCL16, IL6R, GRB2, KIF1C, CDKN2A,
IFNB1, PELI3, VDR, CXCR2, C4A, GUCY2C, APOBEC3B, SIGLEC1, MBTPS1, PIAS1, DICER1, FOXN1, SNCA, SPP1, PRNP, IL34, AQP9, SPTA1, VTCN1, DONSON, FGL2, PADI4, CORO1A, MYO7A, TERF2IP,
IL4, S100A9, TLR2, CXCR4, TICAM1, RAPGEFL1, SLAMF6, ITGB2, IL1B, PLCB2, LYST, IL13, TNFRSF1A, PKLR, TAP1, ANTXR2, CD47, CCL3L3, MMP7, JCHAIN, GAB2, RAG2, CCR7, GLT8D2, CASP12,
INPP1, TLR5, CEACAM1, NCR1, TNFRSF10A, TLR3, ICAM1, MBP, TNFRSF1B, IL1RN, EBAG9, ITGAD, MYCL, TNFSF10, UCP2, CIITA, CCR1, BCL2A1, SLCO2B1, KAT14, CD81, KLRK1, CERT1, DHX58, IFNG,
MYD88, PTPN13, IL18, IRF5, FCMR, STAT6, KHSRP, AIRE, CLEC4G, FCGR2B, SLC11A1, CBX1, ANK1, NFKBIB, SOCS1, XCR1, NFKB1, MX1, PTPRZ1, DGKZ, B2M, APCS, USP21, SDC1, PTAFR,
ARHGAP15, CLEC4E, LTA, PILRB, MRC1, PLEKHG1, OTUD7B, DDIT3, HLA-DQB1, CHD7, TIMP1, RETNLB, JAK3, OASL, CXCR3, TRAFD1, RHBDF2, DCN, PGLYRP2, NCF1, BAHD1, ATP7A, ADGRE5, PRF1, CXCL6,
CCR5, DMD, MMP28, CD274, TLR9, CCR4, HAVCR2, CYLD, PLP1
